GO term: germ cell development
Species: Drosophila melanogaster
Database: Gene Ontology annotations
Description: The process whose specific outcome is the progression of an immature germ cell over time, from its formation to the mature structure (gamete). A germ cell is any reproductive cell in a multicellular organism.
Identifier: GO:0007281
Synonyms: germ-cell development
Parent terms: is a developmental process involved in reproduction; is a cellular process involved in reproduction in multicellular organism; is a cell development; part of gamete generation
Child terms with annotated genes: cystoblast division (22); spermatid development (147); germ-line stem cell division (41); germ-line cyst formation (34); oogenesis (547); oocyte development (137); genomic imprinting (1)
Aspect: biological process
Further genes annotated only to more specific terms: 659
Evidence codes: IBA biological aspect of ancestor; IDA direct assay; IEA electronic annotation; IEP expression pattern; IGI genetic interaction; IMP mutant phenotype; NAS non-traceable author statement; TAS traceable author statement

Genes annotated directly (52):
- Akap200 (A kinase anchor protein 200): involved in, IMP PMID:12223401
- alien (alien): involved in, IMP PMID:25459658
- bol (boule): involved in, IEA
- bru1 (bruno 1): involved in, IMP PMID:16399084
- CG32814 (uncharacterized protein): involved in, IMP PMID:37603128
- CSN1b (COP9 signalosome subunit 1b): involved in, IMP PMID:25459658
- CSN3 (COP9 signalosome subunit 3): involved in, IMP PMID:25459658
- CSN4 (COP9 signalosome subunit 4): involved in, IMP PMID:25459658
- CSN5 (COP9 signalosome subunit 5): involved in, IMP PMID:25459658
- CSN6 (COP9 signalosome subunit 6): involved in, IMP PMID:25459658
- CSN7 (COP9 signalosome subunit 7): involved in, IMP PMID:25459658
- Ctr9 (Ctr9): involved in, IMP PMID:27678520
- Cul2 (Cullin 2): involved in, IMP PMID:25459658
- Cul5 (Cullin 5): involved in, IMP PMID:20123973
- dpp (decapentaplegic): involved in, IMP PMID:16280348
- ecd (ecdysoneless): involved in, IMP PMID:21423150
- EcR (Ecdysone receptor): involved in, IMP PMID:21423150
- egh (egghead): involved in, IMP PMID:9533964
- elav (embryonic lethal abnormal vision): involved in, NAS PMID:10893231
- Fmr1 (Fragile X messenger ribonucleoprotein 1): involved in, IMP PMID:15737929; IGI with mir-ban PMID:19343200
- gcl (germ cell-less): involved in, IGI with tsl PMID:28743001; IEA
- gus (gustavus): involved in, IMP PMID:20123973
- kay (kayak): involved in, IMP PMID:22575490
- l(3)mbt (lethal (3) malignant brain tumor): involved in, IGI with nanos PMID:29511022; IGI with pum PMID:29511022; IMP PMID:29511022
- lok (loki): involved in, IEP PMID:9507063
- mir-969 (mir-969 stem loop): involved in, IMP PMID:23893743
- mir-9c (mir-9c stem loop): involved in, IMP PMID:23893743
- msl-3 (male-specific lethal 3): involved in, IDA PMID:34878097
- nanos (nanos): involved in, IMP PMID:14976263
- nclb (no child left behind): involved in, IMP PMID:21752937
- Nop60B (Nucleolar protein at 60B): involved in, IMP PMID:12645924
- Nup154 (Nucleoporin 154kD): involved in, IMP PMID:10511559
- Nup358 (Nucleoporin 358kD): involved in, IMP PMID:29735528
- orb (oo18 RNA-binding protein): involved in, IMP PMID:11809824
- osk (oskar): involved in, IMP PMID:16835436
- out (outsiders): involved in, IMP PMID:12242239
- pgc (polar granule component): involved in, IMP PMID:8953037
- Prx2 (Peroxiredoxin 2): involved in, IMP PMID:21316590
- pum (pumilio): involved in, TAS PMID:11858839
- Set2 (SET domain containing 2): involved in, IDA PMID:34878097
- shg (shotgun): involved in, IMP PMID:21316590
- SmB (Small ribonucleoprotein particle protein SmB): involved in, IMP PMID:20659974
- stau (staufen): involved in, IBA
- Tet (Ten-Eleven Translocation (TET) family protein): involved in, IMP PMID:25936838
- tj (traffic jam): involved in, IMP PMID:28542174
- Tre1 (Trapped in endoderm 1): involved in, IMP PMID:12242239
- tsl (torso-like): involved in, IGI with gcl PMID:28743001
- tud (tudor): involved in, IMP PMID:16971472
- usp (ultraspiracle): involved in, IMP PMID:21423150
- vas (vasa): involved in, IBA
- wun2 (wunen-2): involved in, IMP PMID:15331773
- zpg (zero population growth): involved in, IMP PMID:11973283
